TG(14:0/20:4(8Z,11Z,14Z,17Z)/18:1(11Z))
Homo sapiens, Harmonizome dataset HMDB Metabolites of Enzymes

Link: http://www.hmdb.ca/metabolites/HMDB42820
Set type: metabolite
Association: protein-metabolite associations by manual literature curation
Measurement: association by literature curation

Genes (34):
- APOA1 (apolipoprotein A1)
- APOA4 (apolipoprotein A4)
- APOA5 (apolipoprotein A5)
- APOB (apolipoprotein B)
- APOC3 (apolipoprotein C3)
- APOE (apolipoprotein E)
- CD36 (CD36 molecule (CD36 blood group))
- CEL (carboxyl ester lipase)
- CES1 (carboxylesterase 1)
- CETP (cholesteryl ester transfer protein)
- CPT1A (carnitine palmitoyltransferase 1A)
- CPT1B (carnitine palmitoyltransferase 1B)
- CPT2 (carnitine palmitoyltransferase 2)
- DGAT1 (diacylglycerol O-acyltransferase 1)
- DGAT2 (diacylglycerol O-acyltransferase 2)
- LIPA (lipase A, lysosomal acid type)
- LIPC (lipase C, hepatic type)
- LIPE (lipase E, hormone sensitive type)
- LIPF (lipase F, gastric type)
- LIPG (lipase G, endothelial type)
- LPL (lipoprotein lipase)
- MGLL (monoglyceride lipase)
- MOGAT1 (monoacylglycerol O-acyltransferase 1)
- MOGAT2 (monoacylglycerol O-acyltransferase 2)
- MOGAT3 (monoacylglycerol O-acyltransferase 3)
- MTTP (microsomal triglyceride transfer protein)
- P4HB (prolyl 4-hydroxylase subunit beta)
- PLB1 (phospholipase B1)
- PNLIP (pancreatic lipase)
- PNLIPRP1 (pancreatic lipase related protein 1)
- PNLIPRP2 (pancreatic lipase related protein 2 (gene/pseudogene))
- PNPLA3 (patatin like domain 3, 1-acylglycerol-3-phosphate O-acyltransferase)
- PNPLA4 (patatin like domain 4, phospholipase and triacylglycerol lipase)
- SLC27A1 (solute carrier family 27 member 1)
